# SITRAVATINIB

Organism: Homo sapiens
Source: DGIdb

Targets (14):
- DDR2 (discoidin domain receptor tyrosine kinase 2): inhibitor; GuideToPharmacology
- AXL (AXL receptor tyrosine kinase): inhibitor; GuideToPharmacology
- EPHA3 (EPH receptor A3): inhibitor; GuideToPharmacology
- FLT1 (fms related receptor tyrosine kinase 1): inhibitor; GuideToPharmacology
- KDR (kinase insert domain receptor): inhibitor; GuideToPharmacology
- FLT3 (fms related receptor tyrosine kinase 3): inhibitor; GuideToPharmacology, JAX-CKB
- NTRK1 (neurotrophic receptor tyrosine kinase 1): inhibitor; GuideToPharmacology
- MAP3K20 (mitogen-activated protein kinase kinase kinase 20): TTD
- MERTK (MER proto-oncogene, tyrosine kinase): inhibitor; GuideToPharmacology
- KIT (KIT proto-oncogene, receptor tyrosine kinase): inhibitor; GuideToPharmacology
- FLT4 (fms related receptor tyrosine kinase 4): inhibitor; GuideToPharmacology
- PDGFRA (platelet derived growth factor receptor alpha): inhibitor; GuideToPharmacology
- RET (ret proto-oncogene): TTD
- MET (MET proto-oncogene, receptor tyrosine kinase): inhibitor; GuideToPharmacology, TTD
